chemical compound accumulation: increased (isoamylol)
Saccharomyces cerevisiae S288C, Saccharomyces Genome Database phenotype annotations

Parent terms: is a chemical compound accumulation: increased

Genes whose perturbation gives this phenotype (7):
- BAT1 (branched-chain-amino-acid transaminase BAT1): reduction of function, classical genetics PMID:32776205
- BAT2 (branched-chain-amino-acid transaminase BAT2): null, classical genetics, sorghum juice fermentation medium | α-amino nitrogen (270mg/ PMID:33397627
- CYS3 (cystathionine gamma-lyase CYS3): null, classical genetics PMID:33502852
- GDH1 (glutamate dehydrogenase (NADP(+)) GDH1): null, classical genetics, sorghum juice fermentation medium | α-amino nitrogen (270mg/ PMID:33397627
- LEU4 (2-isopropylmalate synthase LEU4): activation, heterozygous diploid, increased content of isoamyl alcohol in the supernatant relative to the wt diploid control; further  PMID:35315123
- PDC1 (indolepyruvate decarboxylase 1): null, classical genetics, sorghum juice fermentation medium | α-amino nitrogen (65mg/L PMID:33397627
- TIP1 (putative lipase): overexpression, classical genetics PMID:22232249
